Organism: Mus musculus
Source: MSigDB 2026.2.Mm, Mammalian Phenotype Ontology

Members (5):
- Gabra2 (gamma-aminobutyric acid type A receptor subunit alpha 2)
- Por (cytochrome p450 oxidoreductase)
- Oprm1 (opioid receptor, mu 1)
- Bloc1s3 (biogenesis of lysosomal organelles complex-1, subunit 3)
- Scn8a (sodium channel, voltage-gated, type VIII, alpha)

Set: MP_ENHANCED_BEHAVIORAL_RESPONSE_TO_ANESTHETIC
increase or exceleration in the behavioral changes that follow exposure to a given amount of an anesthetizing agent
Exact source: MP:0009779
